Cell type: B cell, Undefined, Hepatocellular Carcinoma
Species: Homo sapiens
Database: CellMarker 2.0
Cell Ontology: CL:0000236
Papers: Analysis and Validation of Human Targets and Treatments Using a Hepatocellular Carcinoma-Immune Humanized Mouse Model. Hepatology (Baltimore, Md.) 2021 (PMID 33738839)
Tissue: Undefined
Condition: Hepatocellular Carcinoma

Marker genes (1):
- hCD19: experiment (PMID 33738839)
